microRNA set: Carcinoma Ductal Breast
Species: Homo sapiens
Database: miEAA, MNDR precursor

microRNAs (141):
hsa-let-7a-1 hsa-let-7a-2 hsa-let-7a-3 hsa-let-7f-1 hsa-let-7f-2 hsa-mir-1-1 hsa-mir-1-2 hsa-mir-101-1 hsa-mir-101-2 hsa-mir-103a-1 hsa-mir-103a-2 hsa-mir-103b-1 hsa-mir-103b-2 hsa-mir-105-1 hsa-mir-105-2 hsa-mir-1184-1 hsa-mir-1233-1 hsa-mir-1233-2 hsa-mir-124-1 hsa-mir-124-2 hsa-mir-124-3 hsa-mir-125b-1 hsa-mir-125b-2 hsa-mir-128-1 hsa-mir-128-2
hsa-mir-1285-1 hsa-mir-1285-2 hsa-mir-129-1 hsa-mir-129-2 hsa-mir-1302-1 hsa-mir-1302-2 hsa-mir-1302-3 hsa-mir-1302-4 hsa-mir-1302-5 hsa-mir-1302-6 hsa-mir-1302-7 hsa-mir-1302-8 hsa-mir-133a-1 hsa-mir-133a-2 hsa-mir-135a-1 hsa-mir-135a-2 hsa-mir-138-1 hsa-mir-138-2 hsa-mir-151a hsa-mir-153-1 hsa-mir-153-2 hsa-mir-16-1 hsa-mir-16-2 hsa-mir-181a-1 hsa-mir-181a-2
hsa-mir-181b-1 hsa-mir-181b-2 hsa-mir-194-1 hsa-mir-194-2 hsa-mir-196a-1 hsa-mir-196a-2 hsa-mir-1972-1 hsa-mir-199a-1 hsa-mir-199a-2 hsa-mir-19b-1 hsa-mir-19b-2 hsa-mir-203a hsa-mir-218-1 hsa-mir-218-2 hsa-mir-24-1 hsa-mir-24-2 hsa-mir-26a-1 hsa-mir-26a-2 hsa-mir-29b-1 hsa-mir-29b-2 hsa-mir-30c-1 hsa-mir-30c-2 hsa-mir-3130-1 hsa-mir-3130-2 hsa-mir-3179-1
hsa-mir-3179-2 hsa-mir-3179-3 hsa-mir-320b-1 hsa-mir-320b-2 hsa-mir-320c-1 hsa-mir-320c-2 hsa-mir-320d-1 hsa-mir-320d-2 hsa-mir-329-1 hsa-mir-329-2 hsa-mir-371a hsa-mir-376a-1 hsa-mir-376a-2 hsa-mir-378d-1 hsa-mir-378d-2 hsa-mir-450a-1 hsa-mir-450a-2 hsa-mir-451a hsa-mir-486-1 hsa-mir-509-1 hsa-mir-509-2 hsa-mir-509-3 hsa-mir-512-1 hsa-mir-512-2 hsa-mir-513a-1
hsa-mir-513a-2 hsa-mir-514a-1 hsa-mir-514a-2 hsa-mir-514a-3 hsa-mir-515-1 hsa-mir-515-2 hsa-mir-516a-1 hsa-mir-516a-2 hsa-mir-516b-1 hsa-mir-516b-2 hsa-mir-518a-1 hsa-mir-518a-2 hsa-mir-519a-1 hsa-mir-519a-2 hsa-mir-521-1 hsa-mir-521-2 hsa-mir-526a-1 hsa-mir-526a-2 hsa-mir-548a-1 hsa-mir-548a-2 hsa-mir-548a-3 hsa-mir-548d-1 hsa-mir-548d-2 hsa-mir-550a-1 hsa-mir-550a-2
hsa-mir-550a-3 hsa-mir-550b-1 hsa-mir-550b-2 hsa-mir-663a hsa-mir-664a hsa-mir-7-1 hsa-mir-7-2 hsa-mir-7-3 hsa-mir-9-1 hsa-mir-9-2 hsa-mir-9-3 hsa-mir-92a-1 hsa-mir-92a-2 hsa-mir-941-1 hsa-mir-941-3 hsa-mir-941-4
